Organism: Schizosaccharomyces pombe
Source: PomBase single-locus phenotype annotations

Genes whose perturbation gives this phenotype (2):
- ptc4 (mitochondrial serine/threonine protein phosphatase PP2C catalytic subunit Ptc4): ptc4delta (deletion, Western blot assay) PMID:22139357
- glo1 (glyoxalase I glo1): glo1delta (deletion, Western blot assay) PMID:17919454

Phenotype: normal protein phosphorylation during cellular response to sorbitol
A cellular process phenotype observed in the vegetative growth phase of the life cycle in which the phosphorylation of one or more specific proteins is normal (i.e. indistinguishable from wild type) during a cellular response to sorbitol.
Identifier: FYPO:0004327
Synonyms: normal protein phosphorylation during cellular response to sorbitol during vegetative growth
Parent terms: is a normal protein phosphorylation during vegetative growth
